# positive regulation of DNA biosynthetic process (GO:2000573)

Organism: Mus musculus
Source: miEAA, GO Annotations indirect mature

microRNAs (61):
mmu-let-7b-5p mmu-miR-106a-5p mmu-miR-1192 mmu-miR-1194 mmu-miR-125b-5p mmu-miR-126a-3p mmu-miR-1298-5p mmu-miR-145a-5p mmu-miR-146a-3p mmu-miR-146a-5p mmu-miR-149-5p mmu-miR-150-5p mmu-miR-155-5p mmu-miR-15a-5p mmu-miR-16-5p mmu-miR-17-3p mmu-miR-17-5p mmu-miR-1912-3p mmu-miR-1933-3p mmu-miR-19a-3p mmu-miR-19b-3p mmu-miR-205-5p mmu-miR-20a-5p mmu-miR-20b-5p mmu-miR-23b-3p
mmu-miR-24-3p mmu-miR-296-3p mmu-miR-298-5p mmu-miR-29a-3p mmu-miR-29b-1-5p mmu-miR-29b-3p mmu-miR-301b-3p mmu-miR-3074-2-3p mmu-miR-3097-3p mmu-miR-30e-5p mmu-miR-31-5p mmu-miR-329-3p mmu-miR-340-5p mmu-miR-344-3p mmu-miR-351-5p mmu-miR-362-3p mmu-miR-381-3p mmu-miR-431-5p mmu-miR-466f-3p mmu-miR-466i-3p mmu-miR-466m-3p mmu-miR-466o-3p mmu-miR-466q mmu-miR-467f mmu-miR-495-3p
mmu-miR-499-5p mmu-miR-539-3p mmu-miR-669b-5p mmu-miR-669c-3p mmu-miR-669e-5p mmu-miR-669f-3p mmu-miR-709 mmu-miR-717 mmu-miR-7b-5p mmu-miR-802-5p mmu-miR-93-5p
